Organism: Aspergillus nidulans FGSC A4
Source: Gene Ontology annotations
Aspect: biological process
Evidence codes: IEA electronic annotation

Genes annotated directly (1):
- ANIA_01181 (ammonium permease MEP2): involved in, IEA

GO term: ammonium import across plasma membrane
The directed movement of an ammonium ion from outside of a cell, across the plasma membrane and into the cytosol.
Identifier: GO:0140157
Parent terms: is a ammonium transmembrane transport; is a inorganic cation import across plasma membrane
